Regulator: Taf6l (TATA-box binding protein associated factor 6 like)
Species: Mus musculus
Database: RegNetwork

Targets (2):
- Kat2a (K(lysine) acetyltransferase 2A)
- Foxp3 (forkhead box P3)
